Disease: congenital dyserythropoietic anemia type IIIa
Species: Homo sapiens
Database: Alliance of Genome Resources disease annotations
Description: A congenital dyserythropoietic anemia characterized by nonprogressive mild to moderate hemolytic anemia, macrocytosis in the peripheral blood, intravascular hemolysis, and giant multinucleated erythroblasts in the bone marrow and that has material basis in heterozygous mutation in the KIF23 gene on chromosome 15q23.
Identifier: DOID:0111399
Synonyms: anaemia with multinucleated erythroblasts; anemia with multinucleated erythroblasts; CDAN3A; CDA type 3A; hereditary benign erythroreticulosis
Parent terms: is a autosomal dominant disease; is a congenital dyserythropoietic anemia
Evidence codes: IAGP association of genotype and phenotype; IEA electronic annotation

Associated genes (1):
- KIF23 (kinesin family member 23): implicated via orthology, IEA based on Kif23 (Mmu) | implicated, IAGP
